Compounds and their targets, Probes & Drugs
Organism: Homo sapiens

psalmotoxin 1: ASIC1 (blocker; biochemical pActivity 9.0)
PD243122: ASIC3 (cellular pActivity 3.37)
PD214349: ASIC3 (cellular pActivity 5.16)
PD193912: ASPACDRAFT_127619 (inhibitor; covalent); XYNA (inhibitor; covalent)
PD193166: ASPC (inhibitor; covalent)
OBATOCLAX: ASPH (biochemical pActivity 4.9)
plicamycin: ASPH (biochemical pActivity 5.19)
PD102072: ASPS (biochemical pActivity 10.28)
Melarsomine: AT1 (biochemical pActivity 4.64)
BAY-850: ATAD2 (binding agent; biochemical pActivity 6.94)
PD205373: ATAD2 (biochemical pActivity 5.51)
PD243327: ATAD2 (cellular pActivity 4.9)
compound 33 [PMID: 26230603]: ATAD2 (inhibitor; biochemical pActivity 5.3); BRD4 (biochemical pActivity 5.05)
BAY-850: ATAD2 (inhibitor; biochemical pActivity 6.78; cellular pActivity 7.66); ATAD2B (biochemical pActivity 7.7)
ISRIB (trans-isomer): ATF4 (cellular pActivity 8.57)
LV-320: ATG4B (biochemical pActivity 4.61)
CRC 82-07: ATG4B (biochemical pActivity 4.94); PLA2G1B (biochemical pActivity 5.02)
S130: ATG4B (biochemical pActivity 5.49)
ATG7-IN-2: ATG7 (biochemical pActivity 7.12; cellular pActivity 6.47)
ATG7-IN-1: ATG7 (biochemical pActivity 7.21)
ATG7-IN-3: ATG7 (biochemical pActivity 7.46; cellular pActivity 6.81)
Acid Yellow 17: ATIC (biochemical pActivity 4.7)
DIDEAZAACYCLOTETRAHYDROFOLIC ACID: ATIC (biochemical pActivity 4.7); GART (biochemical pActivity 5.78)
NSC-324572: ATIC (biochemical pActivity 4.94)
NSC-45592: ATIC (biochemical pActivity 4.94)
NSC-126445: ATIC (biochemical pActivity 5.02)
FAICAR: ATIC (biochemical pActivity 6.4)
NSC-30171: ATIC (biochemical pActivity 6.52)
ATIC-IN-2: ATIC (biochemical pActivity 6.89)
LSN-3213128: ATIC (inhibitor; biochemical pActivity 7.8; cellular pActivity 7.72)
Methyl 5-methylnicotinate: ATM (biochemical pActivity 4.4)
PD233511: ATM (biochemical pActivity 4.4)
CL-268388: ATM (biochemical pActivity 4.4); AMPC (biochemical pActivity 4.35)
D-Isomaltose: ATM (biochemical pActivity 4.4); AMPC (biochemical pActivity 5.35)
WAY-217189: ATM (biochemical pActivity 4.4); NOS3 (biochemical pActivity 4.49); NOS1 (cellular pActivity 4.9)
gidazepam: ATM (biochemical pActivity 4.4); RAB9A (biochemical pActivity 6.0)
ML134 Analog: ATM (biochemical pActivity 4.4); SKA (biochemical pActivity 5.16)
TY-0032: ATM (biochemical pActivity 4.45)
SKATOLE: ATM (biochemical pActivity 4.45); AMPC (biochemical pActivity 5.2)
Oxaceprol: ATM (biochemical pActivity 4.55)
